Organism: Escherichia coli K-12
Source: iModulonDB, PRECISE 278
Method: independent component analysis of RNA-seq profiles; genes with weights of opposite sign move in opposite directions

Genes (6):
- nikA (Ni(2(+)) ABC transporter periplasmic binding protein): weight +0.303
- nikB (Ni(2(+)) ABC transporter membrane subunit NikB): weight +0.289
- nikD (Ni(2(+)) ABC transporter ATP binding subunit NikD): weight +0.272
- nikC (Ni(2(+)) ABC transporter membrane subunit NikC): weight +0.246
- nikE (Ni(2(+)) ABC transporter ATP binding subunit NikE): weight +0.230
- yafC (DNA-binding transcriptional regulator YafC): weight +0.112

iModulon: NikR
Regulator: NikR
Function: Nickel homeostasis
Category: Metal Homeostasis
